Transcription factor: ZNF280D (zinc finger protein 280D)
Species: Homo sapiens
Database: ChEA3 tissue library, lung
Content: genes co-expressed with the factor in samples of this tissue

Co-expressed genes (300):
NOPCHAP1, ADAM32, INTU, FRK, ZNF37BP, CCDC144A, SHPRH, ERVW-1, CLN5, FAM241A, ATP9B, REV3L, ZNF780A, WDPCP, NEDD4, ODF2L, FSIP2, B4GALNT2, KPNA5, OPHN1, MIPOL1, FAM228B, FTO, RPAP2, DDHD1,
CFAP69, ACOT11, AGO3, ZNF471, CCDC125, PPIP5K2, ZSCAN30, SZT2, KIAA1328, CCDC122, TMEM45A, SULT1B1, ABCC9, BLOC1S6, FBXO15, SMAD2, SPATA6L, KCNB1, CCDC144BP, CYP46A1, MORC4, WTIP, MYLK3, TMEM212, ZNF562,
PCDHA4, ORC4, ZNF670-ZNF695, MTRFR, EPB41L4A, SPTLC3, CAPS2, ZNF445, ASB3, CCDC169, ADAMTSL3, TIGD1, POTEC, NXNL2, CYSLTR1, CFAP54, ZNF519, APOL4, SFT2D2, TBCK, DNM1P51, CYP3A5, PEAK1, LCLAT1, ZC3H11D,
CYB5R4, ASPA, TBC1D32, STK33, C2CD3, AL023806.1, UNC80, CCDC30, HTN1, TBC1D8B, ZNF493, CECR7, MYORG, ALG11, C4BPB, TTC34, TMEM182, ATXN3, CYB5R5, GADL1, NFX1, ACSM2A, SRD5A1, RP11-9J18.1, AP002962.1,
ZNF621, STK3, FAM47E, MAB21L3, HELB, USP33, ALPK1, IGFL4, RASEF, PGBD2, SLC35E3, MPV17L, ABCA9, FGF13, TEX9, PGM5P2, PARP15, INO80C, SHISA9, C15orf40, L2HGDH, EYS, ANKRD20A3P, RDH16, FER,
DPY19L2P2, RP11-536C10.3, NEGR1, RPS6KA5, TCTN1, PUS7L, EFCAB6, VPS13B, EFCAB3, RP11-749H20.3, AKR1B15, SCART1, RAD51D, RP11-308D16.2, ATP10B, CACNB4, TEX35, CSPG4P12, HTRA4, RP11-47I22.4, ASTN2, DYNAP, RP11-10O17.1, AC008072.1, ZNF224,
SLC22A25, SHC4, LDHAL6CP, ZNF480, HLA-L, METTL21A, RP11-153M7.3, CTD-2554C21.2, EPPIN, ANKRD20A8P, RP11-307A17.2, C4orf36, UGGT2, HERC2P8, MED9, LINC02898, HERC2P5, SLC38A9, CRYBB2P1, HERC2P9, MBD5, GSG1, GSTM2, SCD5, SCAND2P,
CCDC90B, BBS5, DNAJC10, TECRL, FAM221A, NIBAN3, SERPINA10, CHP2, RP1-76C18.1, TPH2, ZNF891, GLIPR1L2, MGAT4C, FBXL20, GNRHR2, PACRGL, UTS2B, KATNAL2, RP11-484L7.2, ZBTB37, RGMA, ADH4, SKINT1L, PKD1L2, HERC2P4,
XKR9, ACSF3, LRRTM4, REXO1L1P, ANKRD36BP2, MCF2L2, DELEC1, KLF8, ZNF788P, HTN3, CES3, ZNF506, GK5, CT476828.20, PATE4, ZKSCAN3, BCAS3, BX004987.1, TTC7B, ERVFRD-1, HLA-DQA1, RP11-526A4.1, SBF2, PDE6A, CLASP2,
SPP2, ZNF429, RP11-646I6.3, REDIC1, KCNC4, GALR1, OR4A14P, ZNF37A, LRIG2, NRDE2, GOLGA8J, RP11-74M13.4, MROH7, POU5F2, MTO1, COL28A1, UGT8, SLCO1A2, GYG2P1, SOD2, ANGEL2, SPINK9, ZDHHC15, RP5-1063M23.3, STARD8,
TCAF2, RP11-192H23.4, ZNF124, RP11-402K9.1, SLC27A5, KLHL33, TOGARAM2, FAM120C, TTC6, PLEKHA5, LARGE1, ZNF793, REL, RP11-726G1.1, SFXN2, PRDM5, PDZD9, SSBP2, THUMPD1, NAV3, FGGY, BMS1P1, RP5-1000K24.2, CT476828.21, CT476828.5,
EFHC1, LINC00680, RP11-453N18.1, MAPKAPK5, NAPG, POLR2J3, DMD, CCDC171, CEP43, RP11-455G16.1, CFLAR, ICE2, USP6, KCNE4, CHRNA7, GTF2IP13, RILPL2, S100PBP, DUX4L19, RP11-226E21.4, ACADSB, FAM153B, ADCY2, GOSR1, SMG1P7
